TKL kinase families
Homo sapiens, HGNC gene groups

TKL (tyrosine kinase–like) is a diverse group of families that resemble both tyrosine and serine-threonine kinases. References: PMID:12471243.

Identifier: HGNC group 3672
Child terms with annotated genes: Receptor serine/threonine kinase family (RSTK) (12); RAF family (5); LIMK/TESK kinase family (4); Interleukin 1 receptor associated kinase family (IRAKs) (4); Leucine rich repeat kinase family (LRRK) (2); Mixed lineage kinase family (MLK) (9); Receptor interacting serine/threonine kinase family (RIPK) (5)

Receptor serine/threonine kinase family (RSTK) (12):
BMPR1B ACVR1B BMPR2 ACVR2B TGFBR2 AMHR2 BMPR1A ACVRL1 ACVR2A ACVR1 TGFBR1 ACVR1C

RAF family (5):
- ARAF (A-Raf proto-oncogene, serine/threonine kinase)
- BRAF (B-Raf proto-oncogene, serine/threonine kinase)
- KSR1 (kinase suppressor of ras 1)
- KSR2 (kinase suppressor of ras 2)
- RAF1 (Raf-1 proto-oncogene, serine/threonine kinase)

LIMK/TESK kinase family (4):
TESK1, LIMK2, TESK2, LIMK1

Interleukin 1 receptor associated kinase family (IRAKs) (4):
- IRAK4 (interleukin 1 receptor associated kinase 4)
- IRAK1 (interleukin 1 receptor associated kinase 1)
- IRAK3 (interleukin 1 receptor associated kinase 3)
- IRAK2 (interleukin 1 receptor associated kinase 2)

Leucine rich repeat kinase family (LRRK) (2):
- LRRK1 (leucine rich repeat kinase 1)
- LRRK2 (leucine rich repeat kinase 2)

Mixed lineage kinase family (MLK) (9):
ILK MAP3K10 MAP3K11 MAP3K12 MAP3K13 MAP3K20 MAP3K21 MAP3K9 TNNI3K

Receptor interacting serine/threonine kinase family (RIPK) (5):
- ANKK1 (ankyrin repeat and kinase domain containing 1)
- RIPK1 (receptor interacting serine/threonine kinase 1)
- RIPK2 (receptor interacting serine/threonine kinase 2)
- RIPK3 (receptor interacting serine/threonine kinase 3)
- RIPK4 (receptor interacting serine/threonine kinase 4)
